MGRN1
Homo sapiens, Enrichr library BioPlex 2017

Set type: proteins that physically interact with the named protein or belong to its complex
Resource: http://bioplex.hms.harvard.edu/

Genes (11):
- ANKRD46 (ankyrin repeat domain 46)
- ATRN (attractin)
- BTNL8 (butyrophilin like 8)
- C9orf40 (chromosome 9 open reading frame 40)
- HSDL1 (hydroxysteroid dehydrogenase like 1)
- INTS7 (integrator complex subunit 7)
- MEGF8 (multiple EGF like domains 8)
- PDCD2 (programmed cell death 2)
- PSG8 (pregnancy specific beta-1-glycoprotein 8)
- TAFA4 (TAFA chemokine like family member 4)
- TIMM29 (translocase of inner mitochondrial membrane 29)
